microRNA set: UUUUGAU
Species: Mus musculus
Database: miEAA, miRBase Seed family mature

microRNAs (1):
mmu-miR-7650-3p
